negative regulation of B cell apoptotic process
Mus musculus, Gene Ontology annotations

Any process that stops, prevents, or reduces the frequency, rate, or extent of B cell apoptotic process.

Identifier: GO:0002903
Synonyms: down regulation of B cell apoptosis; down-regulation of B cell apoptosis; downregulation of B cell apoptosis
Parent terms: is a regulation of B cell apoptotic process; is a negative regulation of lymphocyte apoptotic process
Regulates: negatively regulates B cell apoptotic process
Child terms with annotated genes: negative regulation of mature B cell apoptotic process (5)
Aspect: biological process
Evidence codes: IDA direct assay; IEA electronic annotation; IGI genetic interaction; IMP mutant phenotype; ISO sequence orthology; ISS sequence or structural similarity

Genes annotated directly (19):
- Aurkb (aurora kinase B): involved in, ISS; IEA; ISO
- Bcl2a1a (B cell leukemia/lymphoma 2 related protein A1a): acts upstream of or within, IDA (negatively regulates B cell apoptotic process) PMID:14625542
- Foxp1 (forkhead box P1): involved in, ISS; ISO
- Hsh2d (hematopoietic SH2 domain containing): acts upstream of or within, IDA PMID:15569688
- Il2 (interleukin 2): acts upstream of or within, ISO PMID:9184696
- Irs2 (insulin receptor substrate 2): involved in, IMP PMID:15572028
- Mir106a (microRNA 106a): acts upstream of or within, IGI with Mir18 (negatively regulates B cell apoptotic process) PMID:18329372; IGI with Mir19b-2 (negatively regulates B cell apoptotic process) PMID:18329372; IGI with Mir20a (negatively regulates B cell apoptotic process) PMID:18329372; IGI with Mir19a (negatively regulates B cell apoptotic process) PMID:18329372; 10 more
- Mir106b (microRNA 106b): acts upstream of or within, IGI with Mir18 (negatively regulates B cell apoptotic process) PMID:18329372; IGI with Mir19b-2 (negatively regulates B cell apoptotic process) PMID:18329372; IGI with Mir20a (negatively regulates B cell apoptotic process) PMID:18329372; IGI with Mir19a (negatively regulates B cell apoptotic process) PMID:18329372; 10 more
- Mir18b (microRNA 18b): acts upstream of or within, IGI with Mir18 (negatively regulates B cell apoptotic process) PMID:18329372; IGI with Mir19b-2 (negatively regulates B cell apoptotic process) PMID:18329372; IGI with Mir20a (negatively regulates B cell apoptotic process) PMID:18329372; IGI with Mir19a (negatively regulates B cell apoptotic process) PMID:18329372; 10 more
- Mir19b-1 (microRNA 19b-1): acts upstream of or within, IGI with Mir18 (negatively regulates B cell apoptotic process) PMID:18329372; IGI with Mir19b-2 (negatively regulates B cell apoptotic process) PMID:18329372; IGI with Mir20a (negatively regulates B cell apoptotic process) PMID:18329372; IGI with Mir19a (negatively regulates B cell apoptotic process) PMID:18329372; 10 more
- Mir19b-2 (microRNA 19b-2): acts upstream of or within, IGI with Mir18 (negatively regulates B cell apoptotic process) PMID:18329372; IGI with Mir20a (negatively regulates B cell apoptotic process) PMID:18329372; IGI with Mir19a (negatively regulates B cell apoptotic process) PMID:18329372; IGI with Mir20b (negatively regulates B cell apoptotic process) PMID:18329372; 10 more
- Mir20b (microRNA 20b): acts upstream of or within, IGI with Mir18 (negatively regulates B cell apoptotic process) PMID:18329372; IGI with Mir19b-2 (negatively regulates B cell apoptotic process) PMID:18329372; IGI with Mir20a (negatively regulates B cell apoptotic process) PMID:18329372; IGI with Mir19a (negatively regulates B cell apoptotic process) PMID:18329372; 10 more
- Mir363 (microRNA 363): acts upstream of or within, IGI with Mir18 (negatively regulates B cell apoptotic process) PMID:18329372; IGI with Mir19b-2 (negatively regulates B cell apoptotic process) PMID:18329372; IGI with Mir20a (negatively regulates B cell apoptotic process) PMID:18329372; IGI with Mir19a (negatively regulates B cell apoptotic process) PMID:18329372; 10 more
- Mir92-1 (microRNA 92-1): acts upstream of or within, IGI with Mir18 (negatively regulates B cell apoptotic process) PMID:18329372; IGI with Mir20a (negatively regulates B cell apoptotic process) PMID:18329372; IGI with Mir19a (negatively regulates B cell apoptotic process) PMID:18329372; IGI with Mir17 (negatively regulates B cell apoptotic process) PMID:18329372; 1 more
- Mir92-2 (microRNA 92-2): acts upstream of or within, IGI with Mir18 (negatively regulates B cell apoptotic process) PMID:18329372; IGI with Mir19b-2 (negatively regulates B cell apoptotic process) PMID:18329372; IGI with Mir20a (negatively regulates B cell apoptotic process) PMID:18329372; IGI with Mir19a (negatively regulates B cell apoptotic process) PMID:18329372; 10 more
- Mir93 (microRNA 93): acts upstream of or within, IGI with Mir18 (negatively regulates B cell apoptotic process) PMID:18329372; IGI with Mir19b-2 (negatively regulates B cell apoptotic process) PMID:18329372; IGI with Mir20a (negatively regulates B cell apoptotic process) PMID:18329372; IGI with Mir19a (negatively regulates B cell apoptotic process) PMID:18329372; 10 more
- Noc2l (NOC2 like nucleolar associated transcriptional repressor): involved in, ISO
- Ormdl3 (ORM1-like 3 (S. cerevisiae)): acts upstream of or within, IMP (occurs in spleen) PMID:28747345; ISO PMID:28747345
- Slc39a10 (solute carrier family 39 (zinc transporter), member 10): acts upstream of or within, IMP PMID:25074913

Further genes annotated to more specific terms (5):
Mif, Bcl10, Cd44, Cd74, Ada
